3-oxoacyl-[acyl-carrier-protein] synthase activity
Candida parapsilosis CDC317, Gene Ontology annotations

Catalysis of the reaction: acyl-[acyl-carrier protein] + malonyl-[acyl-carrier protein] = 3-oxoacyl-[acyl-carrier protein] + CO2 + [acyl-carrier protein].

Identifier: GO:0004315
Synonyms: 3-oxoacyl-[acyl-carrier protein] synthase activity; 3-oxoacyl-ACP synthase activity; ketoacyl-ACP synthase activity
Parent terms: is a acyltransferase activity, transferring groups other than amino-acyl groups
Aspect: molecular function
Evidence codes: IEA electronic annotation

Genes annotated directly (1):
- CEM1 (fatty acid synthase): enables, IEA
